Organism: Homo sapiens
Source: Harmonizome dataset Pathway Commons Protein-Protein Interactions
Set type: interacting protein
Association: protein-protein associations from low-throughput or high-throughput protein-protein interaction data
Measurement: association by data aggregation

Genes (6):
- TAGLN3 (transgelin 3)
- TAF1 (TATA-box binding protein associated factor 1)
- UBC (ubiquitin C)
- MAX (MYC associated transcriptional regulator X)
- MYC (MYC proto-oncogene, bHLH transcription factor)
- SUMO2 (small ubiquitin like modifier 2)

Gene set: PMM2
phosphomannomutase 2. The protein encoded by this gene catalyzes the isomerization of mannose 6-phosphate to mannose 1-phosphate, which is a precursor to GDP-mannose necessary for the synthesis of dolichol-P-oligosaccharides. Mutations in this gene have been shown to cause defects in glycoprotein biosynthesis, which manifests as carbohydrate-deficient glycoprotein syndrome type I. [provided by RefSeq, Jul 2008] (NCBI Entrez Gene Database, 5373)
Link: http://www.ncbi.nlm.nih.gov/gene/5373
